Organism: Mus musculus
Source: miEAA, miRWalk Pathways mature

microRNAs (50):
mmu-miR-541-5p mmu-miR-362-5p mmu-miR-106b-5p mmu-miR-19b-3p mmu-miR-132-3p mmu-miR-133a-3p mmu-miR-30e-5p mmu-mir-132 mmu-miR-125b-5p mmu-miR-181a-5p mmu-miR-190a-5p mmu-miR-200a-3p mmu-miR-449a-5p mmu-miR-133a-5p mmu-let-7b-5p mmu-miR-34b-5p mmu-miR-20a-5p mmu-miR-210-3p mmu-miR-30a-5p mmu-miR-15a-5p mmu-miR-122-5p mmu-miR-30c-5p mmu-miR-155-5p mmu-miR-145a-5p mmu-miR-17-5p
mmu-miR-340-5p mmu-miR-301b-3p mmu-miR-149-5p mmu-miR-136-5p mmu-miR-297a-5p mmu-miR-758-3p mmu-miR-124-3p mmu-miR-30d-5p mmu-miR-140-5p mmu-miR-30b-5p mmu-miR-24-3p mmu-miR-324-3p mmu-miR-1a-3p mmu-miR-9-5p mmu-miR-7b-5p mmu-miR-23b-3p mmu-miR-27b-3p mmu-miR-34a-5p mmu-miR-93-5p mmu-miR-455-3p mmu-miR-26a-5p mmu-miR-425-5p mmu-miR-223-3p mmu-miR-18a-5p mmu-miR-26b-5p

microRNA set: mmu04520 Adherens junction
